# Bryant-Li-Bhoj neurodevelopmental syndrome 1

Organism: Rattus norvegicus
Source: Rat Genome Database disease ontology annotations
Evidence codes: ISO sequence orthology

A Bryant-Li-Bhoj neurodevelopmental syndrome that is characterized predominantly by moderate to severe global developmental delay with impaired intellectual development, poor or absent speech, and delayed motor milestones and that has material basis in heterozygous mutation in the H3F3A gene on chromosome 1q42.

Genes annotated directly (1):
- H3f3a (H3.3 histone A): ISO from OMIM; ISO from ClinVar PMID:25741868

Identifier: DOID:0051011
Synonyms: BRYLIB1
Parent terms: is a Bryant-Li-Bhoj neurodevelopmental syndrome
